Buthionine Sulfoximine
Homo sapiens, Harmonizome dataset CTD Gene-Chemical Interactions

Link: http://ctdbase.org/detail.go?type=chem&acc=D019328
Set type: chemical
Association: gene-chemical associations by manual literature curation
Measurement: association by literature curation

Genes (116):
ABCC1, ACIN1, ACO2, AKT1, ALAD, ALAS1, ALDOA, APEX1, ARNT, ATP2A2, ATXN1, BAX, BCL2, CALR, CASP3, CASP4, CASP8, CAT, CCL5, CCND1, CD59, CD86, CDKN1A, CDKN1B, CHERP,
COL1A1, CSE1L, CXCL8, CYP1A1, CYP2E1, CYP3A4, DARS1, DDIT3, DIO2, DIO3, DLD, EIF2AK3, FKBP5, FMO3, FN1, GAPDH, GCLC, GCLM, GMFB, GPT, GPX1, GSK3B, GSR, GSS, HGF,
HIF1A, HMGB1, HMOX1, HNRNPM, HSP90AA1, HSPA4, HSPA5, ICAM1, IL10, IL12B, IL17A, IL1B, IL4, IL6, JUN, KCNA4, KCND2, KEAP1, KPNB1, LRPPRC, MAPK1, MAPK3, MAPK8, MARS1, MGMT,
NARS1, NFE2L2, NFKB1, NFKBIA, NGF, NOS2, NQO1, NTRK1, ODC1, ORM1, PCNA, PDIA3, PDK1, PFAS, PPARG, PRKCA, PRKCB, PRKCD, PRKCE, PRPF19, PTEN, PTPN1, REL, RELA, RELB,
SNCA, SOD2, SP1, SP3, STAT3, TGFBR1, TGFBR2, TNF, TNFRSF10B, TP53, TPI1, TRAP1, TRPV4, TXNRD1, U2AF2, VCAM1
